# soft palate development

Organism: Macaca mulatta
Source: Gene Ontology annotations
Aspect: biological process
Evidence codes: IEA electronic annotation

The biological process whose specific outcome is the progression of the soft palate from an initial condition to its mature state. This process begins with the formation of the structure and ends with the mature structure, whatever form that may be including its natural destruction. The soft palate is the posterior portion of the palate extending from the posterior edge of the hard palate.

Genes annotated directly (2):
- FOXE1 (forkhead box E1): involved in, IEA
- SOX11 (SRY-box transcription factor 11): involved in, IEA

Identifier: GO:0060023
Synonyms: palatum molle development; velum palatum development
Parent terms: is a animal gross anatomical part developmental process; part of secondary palate development
